Transcription factor: UME6 (DNA-binding transcriptional regulator UME6)
Organism: Saccharomyces cerevisiae
Source: TFLink, small- and large-scale evidence

Targets (1500):
AAC1, AAD16, AAH1, AAT1, AAT2, ABF2, ACA1, ACE2, ACH1, ACO2, ACS1, ACT1, ADE12, ADE13, ADE6, ADH5, ADH6, ADH7, ADK2, ADR1, ADY2, ADY3, ADY4, AFG1, AFR1,
AFT1, AGE2, AGP1, AGP2, AGP3, AIM17, AIM19, AIM20, AIM21, AIM33, AIM34, AIM39, AIP1, AIR1, ALD2, ALD3, ALD4, ALD5, ALG14, ALG2, ALP1, ALT1, AMA1, AMD1, AMD2,
AMF1, ANB1, ANP1, APA1, APC1, APC2, APC5, APE1, APL4, APQ12, APT1, ARC1, ARC15, ARD1, ARE2, ARG1, ARG3, ARG4, ARG7, ARG8, ARI1, ARN1, ARO3, ARO9, ARP8,
ARX1, ASE1, ASG1, ASH1, ASI3, ASK10, ASN1, ASP1, ASP3-1, ASP3-2, ASP3-3, ASP3-4, AST1, ATG1, ATG14, ATG19, ATG22, ATG23, ATG3, ATG31, ATG32, ATG33, ATG36, ATG39, ATG4,
ATG40, ATG41, ATG7, ATG8, ATG9, ATO3, ATP10, ATP14, ATP2, ATP20, ATP23, ATP7, AUS1, AVL9, AVT7, AXL1, AXL2, AYR1, BAG7, BAP2, BAP3, BAR1, BAT2, BCD1, BCH1,
BCP1, BCY1, BDF1, BDF2, BEM4, BET1, BFR2, BIO4, BMH1, BMS1, BMT5, BNA1, BNA2, BNI1, BOI1, BOP2, BOR1, BRE4, BRX1, BSC4, BTN2, BUD20, BUD21, BUD27, BUD4,
BUD8, BUL2, BXI1, CAB2, CAR1, CAR2, CAT2, CAT8, CBF2, CBF5, CBP2, CBR1, CCT2, CCW12, CDA1, CDA2, CDC19, CDC20, CDC21, CDC26, CDC3, CDC34, CDC55, CDC60, CDC7,
CDH1, CFD1, CFT1, CFT2, CHA1, CHC1, CHO1, CHO2, CHS2, CIC1, CIN1, CIR1, CIS3, CIT1, CIT2, CIT3, CKA1, CLA4, CLB1, CLB2, CLB6, CLD1, CLN1, CLN2, CLN3,
CMC4, CMP2, CNA1, CNB1, CNS1, COA1, COA6, COQ1, COQ2, COQ8, COS1, COS12, COS2, COS3, COS4, COS5, COS6, COS7, COS8, COX10, COX17, COX19, COX23, COX5A, COX5B,
CPA1, CPR2, CPR6, CPR8, CRC1, CRF1, CRG1, CRH1, CRR1, CSF1, CSI2, CSM2, CSM4, CSR2, CST6, CST9, CTA1, CTF13, CTF19, CTI6, CTP1, CTR3, CTS1, CTS2, CTT1,
CUE4, CUP1-1, CUP1-2, CUZ1, CWC21, CWP2, CYB2, CYC1, CYC8, CYK3, CYR1, CYS3, CYS4, DAL1, DAL2, DAL3, DAL4, DAL7, DAL80, DAN1, DAP1, DAS1, DBP1, DBP10, DBP3,
DBP6, DCG1, DCI1, DCV1, DDC1, DDI2, DDI3, DDR2, DDR48, DEF1, DET1, DFG10, DHR2, DIA1, DIA3, DIB1, DIF1, DIM1, DIN7, DIP5, DIT1, DIT2, DJP1, DLD2, DLD3,
DMA1, DMC1, DML1, DOC1, DON1, DOT5, DPB11, DPB3, DPH1, DPP1, DRS1, DSE2, DSE4, DSF2, DSN1, DTD1, DTR1, DUG2, DUG3, DUR1, DUR3, DUS3, DUS4, DUT1, EAF1,
EBP2, ECL1, ECM1, ECM10, ECM11, ECM13, ECM21, ECM23, ECM29, ECM38, ECM4, ECM8, ECM9, EDS1, EFB1, EFG1, EFM4, EFT1, EGT2, EHT1, EIS1, EKI1, ELO3, ELP4, EMC5,
EMG1, EMI2, EMP46, EMW1, ENB1, ENO1, ENP1, ENP2, ENV9, EPS1, ERB1, ERC1, ERG10, ERG11, ERG27, ERG4, ERG5, ERG8, ERP2, ERP4, ERV1, ESBP6, EST3, EXG1, FAA1,
FAA2, FAA4, FAB1, FAF1, FBP1, FCF2, FCY2, FDH1, FDH2, FES1, FET3, FET4, FEX1, FEX2, FHN1, FIT1, FKS3, FLC2, FLX1, FMC1, FMP16, FMP23, FMP27, FMP33, FMS1,
FOL2, FOX2, FPS1, FRA1, FRE1, FRM2, FRS2, FSF1, FSH1, FTR1, FUI1, FYV10, FYV5, FYV8, FZF1, GAL1, GAL10, GAL2, GAL3, GAL7, GAL80, GAP1, GAS2, GAS3, GAS4,
GAS5, GAT1, GAT2, GAT3, GAT4, GCD10, GCD11, GCN20, GCV2, GCY1, GDH2, GDT1, GFD2, GGA2, GGC1, GIC1, GIC2, GID7, GID8, GIN4, GIP1, GIP2, GIS1, GLE2, GLG2,
GLK1, GLO1, GLO2, GLR1, GLY1, GMC1, GMC2, GND1, GNP1, GNT1, GOR1, GOS1, GPA1, GPH1, GPI12, GPI13, GPI2, GPP1, GPP2, GPT2, GPX2, GRE2, GRX3, GSC2, GSM1,
GSY1, GTO1, GTO3, GTR1, GTS1, GTT1, GTT2, GUD1, GUT2, GVP36, HAP1, HAP4, HAS1, HCH1, HED1, HEF3, HEM13, HER1, HES1, HFA1, HFM1, HIM1, HIP1, HIR2, HIS3,
HIS5, HIS6, HIS7, HMG2, HMO1, HMS1, HMS2, HO, HOF1, HOL1, HOM3, HOP1, HOP2, HOR7, HOS4, HOT13, HPF1, HPM1, HPT1, HRP1, HSC82, HSP10, HSP12, HSP26, HSP31,
HSP32, HSP33, HSP42, HSP60, HSP82, HST2, HTA2, HTZ1, HUA1, HUL4, HVG1, HXT1, HXT10, HXT11, HXT12, HXT14, HXT16, HXT17, HXT2, HXT6, HXT7, HYP2, HYR1, IBA57, ICE2,
ICL2, ICS2, ICS3, ICT1, ICY1, IDP3, IES3, IES6, IFH1, IGD1, IKS1, ILV2, ILV5, IMA2, IMA3, IMD1, IMD2, IMD4, IME1, IME2, IME4, IMG2, IML1, IML2, IMP2,
IMP2', IMP3, INA22, INM2, INO1, INO2, INO4, INP52, IOC2, IPI3, IPL1, IPT1, IRC10, IRC15, IRC18, IRC24, IRC7, IRC8, IRR1, IRS4, ISC10, ISF1, IST3, ISU2, IZH4,
JEN1, JHD2, JID1, JLP2, JSN1, KAR2, KAR4, KCC4, KEX2, KGD1, KIN2, KIN82, KIP1, KKQ8, KNH1, KNS1, KRE2, KRE33, KTR2, KTR7, LAC1, LAS21, LCB1, LCB5, LCP5,
LDB7, LDS1, LDS2, LEE1, LEU1, LEU9, LHS1, LIP2, LOH1, LSB1, LSB6, LSC1, LSC2, LSG1, LSM2, LSM3, LSM4, LSM7, LSO1, LTV1, LUC7, LYS1, LYS12, LYS20, LYS5,
MAG1, MAK16, MAK21, MAK5, MAM1, MAM33, MAP1, MAS2, MBA1, MBF1, MCD1, MCH1, MCH2, MCH4, MCH5, MCM1, MCM10, MCM3, MCM5, MCR1, MDH1, MDH2, MDJ1, MDL2, MDM1,
MDM12, MDM20, MDY2, MEC1, MEC3, MEF1, MEF2, MEI4, MEI5, MEK1, MER1, MES1, MET10, MET13, MET14, MET16, MET17, MET18, MET2, MET28, MET3, MET30, MET5, MET6, MEX67,
MGA1, MGA2, MIC10, MIC26, MID2, MIG3, MIH1, MIX23, MKK1, MLF3, MMR1, MMS1, MND1, MND2, MNN1, MNN5, MNP1, MNT3, MOB1, MOH1, MOT1, MOT3, MPC2, MPC3, MPC54,
MPH1, MPH2, MPH3, MPP10, MRI1, MRM2, MRP17, MRP21, MRPL1, MRPL11, MRPL15, MRPL17, MRPL19, MRPL20, MRPL27, MRPL32, MRPL35, MRPL4, MRPL40, MRPL44, MRPL49, MRPL7, MRPL8, MRPS17, MRPS8,
MRS1, MRS3, MRS6, MRT4, MRX7, MSC6, MSH4, MSH5, MSK1, MSL1, MSN2, MSN4, MST1, MSY1, MTC1, MTC2, MTG1, MTH1, MTL1, MTO1, MTR4, MUB1, MUD2, MUM2, MUM3,
MUP1, MUP3, NAF1, NAG1, NAM2, NAS2, NAT4, NBP1, NCA3, NCL1, NCP1, NDC80, NDD1, NDJ1, NDL1, NDT80, NEW1, NGL3, NHP6B, NIP7, NIT1, NKP2, NMA1, NMD3, NNK1,
NOC4, NOG2, NOP1, NOP14, NOP15, NOP4, NOP56, NOP58, NOT3, NPP2, NQM1, NRD1, NRG1, NRG2, NRM1, NRP1, NSA2, NSG2, NSR1, NTE1, NTH2, NUG1, NUP159, NUP42, NUS1,
NYV1, OAC1, OCH1, ODC1, ODC2, OM14, OM45, OMA1, OPI3, OPT1, OPT2, OSW1, OSW2, OSW7, OXA1, OYE3, PAC1, PAM18, PAN5, PAN6, PAR32, PAU11, PAU12, PAU14, PAU15,
PAU16, PAU20, PAU21, PAU23, PAU3, PAU4, PAU6, PAU8, PBP2, PCD1, PCH2, PCI8, PCL1, PCL10, PCL5, PCS60, PDC1, PDH1, PDI1, PDR1, PDR10, PDR11, PDR17, PDR18, PDR3,
PDR5, PDS5, PES4, PET9, PEX21, PEX22, PEX27, PEX28, PEX31, PEX32, PEX34, PEX9, PFA4, PFK1, PFK2, PFK26, PFS1, PGA2, PGA3, PGI1, PHA2, PHD1, PHM7, PHO11, PHO12,
PHO5, PHO8, PHO84, PHO87, PHO89, PHO91, PHO92, PHR1, PIC2, PIG1, PIG2, PIN4, PIR1, PIR3, PIR5, PIS1, PKH2, PKP1, PKP2, PKR1, PLB2, PLB3, PMD1, PMP1, PMP3,
PMT3, PMT7, PMU1, PNC1, POG1, POL1, POL2, POL30, POL31, POM152, POP2, POP4, POP6, POR2, POX1, PPN1, PPT2, PRB1, PRC1, PRD1, PRE10, PRI1, PRM4, PRM5, PRM7,
PRM9, PRP43, PRR2, PRT1, PRX1, PRY1, PRY2, PSK2, PST1, PST2, PTH1, PTK1, PTR2, PUB1, PUF3, PUF6, PUG1, PUN1, PUP2, PUS7, PUT1, PUT3, PUT4, PWP2, PXA1,
PXR1, PYC1, PYK2, QDR1, QDR2, RAD16, RAD17, RAD2, RAD50, RAD52, RAD53, RAD54, RAD7, RAS1, RAX2, RBG1, RCK1, RDH54, REC102, REC104, REC107, REC114, REC8, RED1, REG2,
REI1, REV1, REV7, RFA1, RFC4, RFC5, RGI2, RGS2, RHO3, RHO4, RIB2, RIB3, RIB4, RIB5, RIF2, RIM4, RIP1, RIX7, RKI1, RLI1, RLP24, RLP7, RMD5, RMD6, RMD9,
RME1, RMI1, RMR1, RNH201, RNP1, RNR1, RNR3, RNY1, ROX1, RPA135, RPA14, RPA34, RPA49, RPB3, RPB5, RPB8, RPC19, RPC40, RPD3, RPF2, RPI1, RPL11A, RPL13A, RPL15A, RPL16A,
RPL17A, RPL17B, RPL18B, RPL20B, RPL22B, RPL23B, RPL26A, RPL29, RPL2A, RPL2B, RPL31B, RPL34B, RPL40A, RPL40B, RPL43B, RPL4A, RPL4B, RPL6B, RPL8B, RPL9A, RPM2, RPN2, RPO26, RPO41, RPP2A,
RPS10A, RPS10B, RPS15, RPS19A, RPS1A, RPS1B, RPS21B, RPS22A, RPS22B, RPS24B, RPS26B, RPS4A, RPS6A, RPS6B, RPS7B, RPS9A, RPT2, RRB1, RRD1, RRN11, RRN5, RRP1, RRP3, RRP40, RRP5,
RRP6, RRP9, RRT12, RRT14, RRT5, RRT6, RRT7, RSA4, RSB1, RSF1, RSF2, RSM25, RSN1, RSR1, RTS2, RTS3, RTT10, RTT107, RXT3, SAD1, SAE3, SAF1, SAM2, SAM3, SAM4,
SAS10, SBP1, SCC2, SCM4, SCT1, SCW10, SCW11, SDH7, SDP1, SDS3, SDT1, SEC11, SEC24, SEC28, SED1, SEO1, SER1, SER33, SFB3, SFC1, SFH5, SFK1, SGA1, SGN1, SGO1,
SHB17, SHC1, SHH3, SHH4, SIM1, SIP18, SIP4, SIS1, SIT1, SIT4, SKI6, SKI7, SLA1, SLI15, SLN1, SLZ1, SMA1, SMA2, SMC1, SMC3, SMD1, SMF1, SMK1, SML1, SMT3,
SNC2, SNF2, SNF3, SNF7, SNL1, SNO1, SNO2, SNO4, SNX4, SNZ1, SNZ2, SNZ3, SOF1, SOL3, SOL4, SOM1, SOR1, SPC42, SPC98, SPG1, SPG4, SPL2, SPO1, SPO11, SPO12,
SPO13, SPO16, SPO19, SPO20, SPO21, SPO22, SPO23, SPO24, SPO74, SPO75, SPO77, SPR1, SPR28, SPR3, SPR6, SPS1, SPS100, SPS18, SPS2, SPS22, SPS4, SPT3, SQT1, SRD1, SRL1,
SRL3, SRL4, SRM1, SRT1, SRX1, SSA1, SSA2, SSA3, SSB1, SSE1, SSE2, SSH1, SSL2, SSM4, SSO2, SSP1, SSP2, SSZ1, STB2, STE4, STH1, STL1, STM1, STO1, STP2,
STP4, STR3, STS1, SUB1, SUC2, SUE1, SUL1, SUL2, SUN4, SUR7, SVL3, SWC5, SWI1, SWI4, SYG1, SYO1, TAD2, TAF11, TAH11, TAH18, TAT1, TBS1, TCD2, TDA1, TDA10,
TDH1, TDH2, TED1, TEP1, TFB2, TFC8, TGL5, THG1, THI11, THI12, THI13, THI20, THI4, THI5, THI7, THI73, THI74, THO1, THS1, TIF3, TIF34, TIF5, TIM10, TIM44, TIM9,
TIR2, TIR3, TIR4, TIS11, TLD1, TMA108, TMA46, TMA7, TMT1, TOG1, TOM71, TOP1, TOS1, TOS6, TOS8, TPA1, TPM2, TPO1, TPO2, TRA1, TRM1, TRM11, TRM13, TRM7, TRM8,
TRM82, TRZ1, TSA2, TSC10, TSL1, TSR1, TSR4, TUB4, TVP15, TY1A-A, TY1A-BL, TY1A-DR1, TY1A-DR2, TY1A-DR3, TY1A-DR6, TY1A-ER1, TY1A-ER2, TY1A-GR1, TY1A-GR2, TY1A-H, TY1A-JR1, TY1A-JR2, TY1A-LR2, TY1A-LR3, TY1A-LR4,
TY1A-ML1, TY1A-ML2, TY1A-MR1, TY1A-NL2, TY1A-OL, TY1A-OR, TY1B-A, TY1B-BR, TY1B-DR3, TY1B-DR6, TY1B-ER1, TY1B-GR3, TY1B-H, TY1B-JR1, TY1B-JR2, TY1B-LR1, TY1B-MR1, TY1B-MR2, TY1B-OL, TY1B-OR, TY1B-PL, TY1B-PR2, TY2A-B, TY2A-OR1, TY2B-B,
TY2B-DR1, TY2B-OR1, TY2B-OR2, TY3A-G, TYE7, UBC11, UBC13, UBC4, UBI4, UBP10, UBR2, UBX2, UBX4, UFO1, UGA1, UGA2, UGA4, UGX2, ULI1, ULP2, UME6, UPS2, UPS3, URA1, URA10,
URA2, URA3, URA4, URA7, URB2, URM1, URN1, USB1, UTH1, UTP13, UTP14, UTP15, UTP18, UTP20, UTP21, UTP22, UTP25, UTP5, UTR2, VAC17, VAM3, VAM7, VHR1, VHR2, VHT1,
VID28, VLD1, VMA3, VNX1, VPH1, VPS30, VPS35, VPS36, VPS54, VPS55, VPS73, VRG4, VTH2, VTS1, WHI2, WIP1, WRS1, WSC3, WSC4, WWM1, XBP1, XKS1, XYL2, YAH1, YAK1,
YAP1802, YAP5, YAR1, YAT1, YCF1, YDJ1, YET2, YET3, YFH7, YGP1, YHB1, YHI9, YHP1, YIA6, YIG1, YJU2, YKE4, YOR1, YOX1, YPK2, YPK9, YPQ1, YPS3, YPS6, YPT11,
YRF1-1, YRF1-2, YRF1-3, YRF1-4, YRF1-5, YRF1-6, YRF1-7, YRF1-8, YRO2, YSP2, YSP3, YSR3, YSW1, YTA7, YTM1, YVH1, ZEO1, ZIP1, ZIP2, ZPR1, ZPS1, ZRT1, ZRT2, ZTA1, ZWF1
